Gene list: monooxygenase
Species: Homo sapiens
Database: Harmonizome dataset GeneRIF Biological Term Annotations
Set type: biological term
Association: gene-biological term associations from literature-supported statements describing functions of genes
Measurement: association by literature curation

Genes (15):
- SQLE (squalene epoxidase)
- MOXD1 (monooxygenase DBH like 1)
- CYP4A11 (cytochrome P450 family 4 subfamily A member 11)
- PAM (peptidylglycine alpha-amidating monooxygenase)
- FMO3 (flavin containing dimethylaniline monoxygenase 3)
- CYP3A4 (cytochrome P450 family 3 subfamily A member 4)
- SEC14L2 (SEC14 like lipid binding 2)
- FMO2 (flavin containing dimethylaniline monoxygenase 2)
- SSB (small RNA binding exonuclease protection factor La)
- APP (amyloid beta precursor protein)
- MICAL3 (microtubule associated monooxygenase, calponin and LIM domain containing 3)
- CYP1A1 (cytochrome P450 family 1 subfamily A member 1)
- AGMO (alkylglycerol monooxygenase)
- BCO1 (beta-carotene oxygenase 1)
- MARCHF6 (membrane associated ring-CH-type finger 6)
